Regulator: TRIP13 (thyroid hormone receptor interactor 13)
Species: Homo sapiens
Database: RegNetwork

Targets (44):
- ADAM15 (ADAM metallopeptidase domain 15)
- ARL11 (ARF like GTPase 11)
- ASB13 (ankyrin repeat and SOCS box containing 13)
- BKGD (beta-keto-L-gulonate decarboxylase)
- CARD14 (caspase recruitment domain family member 14)
- CD99 (CD99 molecule (Xg blood group))
- COMT (catechol-O-methyltransferase)
- CRMP1 (collapsin response mediator protein 1)
- CYB5R2 (cytochrome b5 reductase 2)
- DDAH2 (DDAH family member 2, ADMA-independent)
- DTX2 (deltex E3 ubiquitin ligase 2)
- GALT (galactose-1-phosphate uridylyltransferase)
- GLYCTK (glycerate kinase)
- GPRIN2 (G protein regulated inducer of neurite outgrowth 2)
- GPSM1 (G protein signaling modulator 1)
- HDHD3 (haloacid dehalogenase like hydrolase domain containing 3)
- INTS11 (integrator complex subunit 11)
- KRTAP3-2 (keratin associated protein 3-2)
- LASP1 (LIM and SH3 protein 1)
- LNX1 (ligand of numb-protein X 1)
- LOXL4 (lysyl oxidase like 4)
- MAD2L1BP (MAD2L1 binding protein)
- MEAK7 (MTOR associated protein MEAK7)
- NIF3L1 (NGG1 interacting factor 3 like 1)
- NME4 (NME/NM23 nucleoside diphosphate kinase 4)
- NTAQ1 (N-terminal glutamine amidase 1)
- PBLD (phenazine biosynthesis like protein domain containing)
- PLAC8 (placenta associated 8)
- PLK3 (polo like kinase 3)
- PLSCR3 (phospholipid scramblase 3)
- PLSCR4 (phospholipid scramblase 4)
- PPP2CA (protein phosphatase 2 catalytic subunit alpha)
- PRKN (parkin RBR E3 ubiquitin protein ligase)
- RBPMS (RNA binding protein, mRNA processing factor)
- SEC24A (SEC24 homolog A, COPII component)
- SELENBP1 (selenium binding protein 1)
- SEMA4G (semaphorin 4G)
- SIGLEC5 (sialic acid binding Ig like lectin 5)
- SMUG1 (single-strand-selective monofunctional uracil-DNA glycosylase 1)
- SPMIP9 (sperm microtubule inner protein 9)
- STAMBPL1 (STAM binding protein like 1)
- THRB (thyroid hormone receptor beta)
- TRIP13 (thyroid hormone receptor interactor 13)
- ZNF655 (zinc finger protein 655)
